# positive regulation of macrophage inflammatory protein 1 alpha production

Organism: Rattus norvegicus
Source: Gene Ontology annotations
Aspect: biological process
Evidence codes: IDA direct assay; IEA electronic annotation; ISO sequence orthology

Any process that activates or increases the frequency, rate, or extent of production of macrophage inflammatory protein 1 alpha.

Genes annotated directly (4):
- Camp (cathelicidin antimicrobial peptide): involved in, IDA PMID:24990383
- Hmgb1 (high mobility group box 1): involved in, IDA PMID:10952726
- Trpv4 (transient receptor potential cation channel, subfamily V, member 4): involved in, IEA; ISO
- Mcoln2 (mucolipin TRP cation channel 2): acts upstream of or within, ISO

Identifier: GO:0071642
Synonyms: positive regulation of CCL3 production; positive regulation of chemokine (C-C motif) ligand 3 production; positive regulation of MIP-1a production
Parent terms: is a positive regulation of chemokine production; is a regulation of macrophage inflammatory protein 1 alpha production
Regulates: positively regulates macrophage inflammatory protein-1 alpha production
